TG(18:3(9Z,12Z,15Z)/22:5(4Z,7Z,10Z,13Z,16Z)/18:4(6Z,9Z,12Z,15Z))
Homo sapiens, Harmonizome dataset HMDB Metabolites of Enzymes

Link: http://www.hmdb.ca/metabolites/HMDB55303
Set type: metabolite
Association: protein-metabolite associations by manual literature curation
Measurement: association by literature curation

Genes (34):
- CEL (carboxyl ester lipase)
- LPL (lipoprotein lipase)
- P4HB (prolyl 4-hydroxylase subunit beta)
- MOGAT3 (monoacylglycerol O-acyltransferase 3)
- PNPLA3 (patatin like domain 3, 1-acylglycerol-3-phosphate O-acyltransferase)
- PNLIPRP1 (pancreatic lipase related protein 1)
- MOGAT2 (monoacylglycerol O-acyltransferase 2)
- CPT1B (carnitine palmitoyltransferase 1B)
- DGAT1 (diacylglycerol O-acyltransferase 1)
- PLB1 (phospholipase B1)
- CETP (cholesteryl ester transfer protein)
- APOA1 (apolipoprotein A1)
- APOB (apolipoprotein B)
- APOA5 (apolipoprotein A5)
- LIPE (lipase E, hormone sensitive type)
- LIPG (lipase G, endothelial type)
- APOA4 (apolipoprotein A4)
- PNLIPRP2 (pancreatic lipase related protein 2 (gene/pseudogene))
- MGLL (monoglyceride lipase)
- SLC27A1 (solute carrier family 27 member 1)
- PNPLA4 (patatin like domain 4, phospholipase and triacylglycerol lipase)
- LIPC (lipase C, hepatic type)
- CD36 (CD36 molecule (CD36 blood group))
- CES1 (carboxylesterase 1)
- CPT2 (carnitine palmitoyltransferase 2)
- APOC3 (apolipoprotein C3)
- MTTP (microsomal triglyceride transfer protein)
- APOE (apolipoprotein E)
- MOGAT1 (monoacylglycerol O-acyltransferase 1)
- CPT1A (carnitine palmitoyltransferase 1A)
- DGAT2 (diacylglycerol O-acyltransferase 2)
- PNLIP (pancreatic lipase)
- LIPA (lipase A, lysosomal acid type)
- LIPF (lipase F, gastric type)
